Organism: Homo sapiens
Source: Enrichr library DisGeNET
Set type: genes associated with a disease
Resource: https://www.disgenet.org

Genes (11):
NDP, CEP78, MYO7A, CDH23, CLRN1, USH1G, CIB2, PCDH15, MT-TS2, HARS1, USH1C

Gene list: Abnormality of cochlea
